Set: BUB3
Species: Homo sapiens
Database: Harmonizome dataset MSigDB Cancer Gene Co-expression Modules
Description: BUB3 mitotic checkpoint protein. This gene encodes a protein involved in spindle checkpoint function. The encoded protein contains four WD repeat domains and has sequence similarity with the yeast BUB3 protein. Alternate transcriptional splice variants, encoding different isoforms, have been characterized. [provided by RefSeq, Jul 2008] (NCBI Entrez Gene Database, 9184)
Link: http://www.broadinstitute.org/gsea/msigdb/cards/MORF_BUB3
Set type: co-expressed gene
Association: gene-gene associations by co-expression of genes across collections of microarray samples
Measurement: gene expression by microarray or RNA-seq

Genes (290):
SRRM1, HNRNPC, PPP2R1A, HCFC1, AFG3L2, SRSF1, DUT, HDAC1, EIF4H, HNRNPF, SCAMP3, UBE2S, ICE1, SNRNP200, VDAC2, LSM4, HNRNPR, RAD23A, CCT5, TUBA3C, HSPE1, ATP5MC3, DNAJC8, ATP5MC1, RAN,
GPN1, HDAC2, CYC1, SNRPA1, FIBP, NAE1, NCBP2, NDUFS2, SLBP, MTREX, AKR7A2, GTF2A2, ILF3, VDAC3, GMPS, VBP1, ZWINT, SLC1A5, IMMT, BAZ1B, NDUFS4, IMPDH2, GOT2, IMPDH1, NDUFV1,
CCT7, TAF11, EI24, PABPC4, TRAPPC3, SSB, FBL, ESPL1, MRPL9, IPO7, DKC1, THOP1, HNRNPA2B1, UBE2L3, MTCP1, DNMT1, TXNL4A, RPA1, RSL1D1, TRIM28, SNRPD3, CDK2, KARS1, ATP5F1A, SSBP1,
ACLY, EIF2S2, BAG6, NDUFC1, NDUFS5, LRPPRC, PRPF8, ATP5PF, LSM2, SSRP1, DDX49, UQCRH, TCP1, GARS1, DOCK3, HNRNPU, CSNK2B, ANP32B, SF3B2, UBAP2L, STARD7, PDIA6, SAFB, MCM7, YWHAQ,
PTPN11, MRPS27, XPOT, XRCC6, HCCS, STK24, HAT1, ANP32A, AATF, DDOST, MSH2, SOD1, BUB1, LSM7, BANF1, GNB1, IDH3G, EIF1AX, ERP29, DDX39A, SDHA, FEN1, VDAC1, DDX19B, RUVBL2,
NONO, NRDC, RHEB, SREBF2, LYPLA1, PRDX3, KHDRBS1, CAD, ACP1, METAP1, MCM2, PRPF31, TARS1, SNRPA, RBBP4, ILF2, UQCRC1, COPS5, SMC3, MDH1, POLE3, TFDP1, PPIE, HDDC2, TUFM,
DARS1, H2AZ1, EIF4EBP2, CHAF1A, DAP3, MTDH, CAPZA1, XRCC5, SDHB, EIF3K, NSDHL, SLC25A3, RFC4, POM121, PSMB2, SET, EIF3I, PSIP1, FUS, PARK7, SERP1, PTGES3, YARS1, DNAJC9, CALM3,
DYNLL1, PCNA, NUDC, CS, HNRNPD, ESD, HADHA, PHB2, XPO7, EDC4, NDUFB3, TEX261, H2AZ2, CLPP, IFRD1, SRM, MAPRE1, SNRPE, RANGAP1, DEK, MCM3, DCTD, PSMB7, MRPS18B, SMC1A,
ATXN10, NAA10, TNPO3, EPRS1, GLO1, CHERP, PPP1CC, ATP5PO, TP53, UBA2, HADH, PCLAF, U2SURP, BRD8, U2AF1, PRPS2, CTDNEP1, ACTL6A, CSK, SRSF10, MAP2K2, PA2G4, POLR2I, USP1, SRSF9,
GNG5, IFT25, TOMM70, RBMX, GANAB, SNRPG, G3BP2, TCEA1, RPA2, CCT2, PSMA3, DNAJC11, FH, NUP188, CYCS, IARS1, NUCLEOLIN, NDUFS3, SRSF3, AHSA1, DGUOK, TMED9, R3HDM1, SEC24C, MCM5,
NSD2, POLA2, SERBP1, HNRNPM, TYMS, RRM1, BUB3, UBE2N, KPNB1, PSMA5, PSMD8, AP3S1, ATP5F1D, PPT1, ANAPC5, TARDBP, PRKDC, AK2, NUDT1, HNRNPUL1, PAICS, KHSRP, HNRNPAB, XPO1, SF3A2,
RNPEP, HSPA9, HAX1, PTDSS1, STMN1, PPM1G, CBX3, PMEL, PDHB, DRG1, LMNB2, CCT3, NASP, AURKB, MCM6
